Trichotillomania
Homo sapiens, Enrichr library Rare Diseases AutoRIF Gene Lists

Set type: genes associated with a disease
Resource: https://amp.pharm.mssm.edu/geneshot/

Genes (61):
PNP, HP, POR, SHANK3, ITCH, HOXB8, FES, MARCKS, CYP1A2, PDC, SMS, DBT, RAN, GSR, SLITRK1, RHO, DLGAP3, GK, KL, MSN, BRAF, UNG, CSK, CYP2C19, MSC,
MAP2, SLC6A4, MALL, BCR, GAMT, MOS, KY, SNCA, CAST, GAN, SLITRK5, UBC, ASL, ATP13A2, VPS13A, SRI, MARS1, CFI, TMEM119, SRC, PRKN, PSD, AFP, NES, AGA,
BAD, HPD, CYP3A4, NOS2, MX1, DRD4, CFP, SST, STRADA, FAS, POLE
